Organism: Gallus gallus
Source: miRDB v6.0
Method: targets predicted by MirTarget, scored from 50 to 100; a score above 80 is most likely real

Predicted targets, score 80 to 90 (55):
ACTL6A, ADD3, ASCL1, AVL9, CARF, CTSO, DCDC2, DNAJA4, DNAJC15, EDEM3, ESRP1, EYA3, FAM131B, FLRT2, FSTL5, GALK2, GCLM, HOXC8, IKZF1, KCNS2, KIAA1958, KIF26A, KLF3, LOC101747799, LOC416086,
LOC771069, MAP2, MFSD2B, MITD1, MTDH, MYPN, NAA25, NEK11, NFASC, NFIB, PGM5, PIK3CB, PPIP5K1, PPP1R17, RICTOR, SEC24C, SEC31B, SNAP23, SP3, STX2, SYNCRIP, SYT15, TMEM132B, TMEM207, TMTC2,
TOE1, TPM1, VSTM2A, XKR6, ZFPM2

Predicted targets, score 90 to 100 (16):
AGO4, AK6, ANKRA2, CA4, CCSER1, LOC422151, MAFIP, NEXMIF, NMUR2, OVALX, PELI3, PXYLP1, RGS7BP, SPRING1, WDR72, ZNF750

Transcript models since retired from RefSeq, score 80 or more (67):
XM_004935790, XM_004941554, XM_004942018, XM_004942633, XM_004943989, XM_004947408, XM_004949600, XM_015275946, XM_015276908, XM_015276909, XM_015276910, XM_015277286, XM_015278050, XM_015278051, XM_015278293, XM_015278347, XM_015278348, XM_015278349, XM_015280077, XM_015280079, XM_015280081, XM_015280082, XM_015280698, XM_015280708, XM_015282175,
XM_015282270, XM_015282271, XM_015282273, XM_015282274, XM_015282275, XM_015282276, XM_015282277, XM_015283709, XM_015284534, XM_015284620, XM_015284621, XM_015284622, XM_015284623, XM_015285569, XM_015286180, XM_015286648, XM_015287355, XM_015288034, XM_015288456, XM_015290136, XM_015290139, XM_015290140, XM_015290143, XM_015290144, XM_015290145,
XM_015290147, XM_015292149, XM_015292150, XM_015292151, XM_015292152, XM_015292153, XM_015292154, XM_015293946, XM_015293948, XM_015293959, XM_015293965, XM_015293969, XM_015293976, XM_015293980, XM_015293985, XM_015294008, XM_421946

microRNA: gga-miR-1463
